Organism: Homo sapiens
Source: Enrichr library PFOCR Pathways 2023
Set type: genes read from a pathway figure of a published paper
Resource: https://pfocr.wikipathways.org/

Genes (9):
- RBX1-PS
- RBX1 (ring-box 1)
- HIF1A (hypoxia inducible factor 1 subunit alpha)
- DEPTOR (DEP domain containing MTOR interacting protein)
- TSC2 (TSC complex subunit 2)
- MTOR (mechanistic target of rapamycin kinase)
- CDKN1A (cyclin dependent kinase inhibitor 1A)
- DDIT4 (DNA damage inducible transcript 4)
- TSC1 (TSC complex subunit 1)

Gene set: PMC3541304 F1
Study: PMC3541304
